microRNA set: GO0005915 zonula adherens
Species: Mus musculus
Database: miEAA, miRWalk GO mature

microRNAs (7):
mmu-miR-324-3p, mmu-miR-149-5p, mmu-miR-9-5p, mmu-miR-340-5p, mmu-miR-34b-5p, mmu-miR-124-3p, mmu-miR-200a-3p
